microRNA set: AMP catabolic process (GO:0006196)
Species: Homo sapiens
Database: miEAA, GO Annotations indirect mature

microRNAs (39):
- hsa-miR-1-3p
- hsa-miR-124-3p
- hsa-miR-1295a
- hsa-miR-155-5p
- hsa-miR-24-3p
- hsa-miR-26b-5p
- hsa-miR-30a-5p
- hsa-miR-3143
- hsa-miR-3151-5p
- hsa-miR-335-5p
- hsa-miR-34a-5p
- hsa-miR-422a
- hsa-miR-4265
- hsa-miR-4284
- hsa-miR-4296
- hsa-miR-4322
- hsa-miR-4447
- hsa-miR-4472
- hsa-miR-491-5p
- hsa-miR-543
- hsa-miR-548ac
- hsa-miR-548ae-3p
- hsa-miR-548ah-3p
- hsa-miR-548aj-3p
- hsa-miR-548am-3p
- hsa-miR-548aq-3p
- hsa-miR-548bb-3p
- hsa-miR-548d-3p
- hsa-miR-548h-3p
- hsa-miR-548j-3p
- hsa-miR-548x-3p
- hsa-miR-548z
- hsa-miR-574-5p
- hsa-miR-6742-5p
- hsa-miR-6759-5p
- hsa-miR-6796-5p
- hsa-miR-7975
- hsa-miR-7977
- hsa-miR-8485
